Organism: Homo sapiens
Source: Enrichr library PFOCR Pathways 2023
Set type: genes read from a pathway figure of a published paper
Resource: https://pfocr.wikipathways.org/

Genes (10):
- ATF2 (activating transcription factor 2)
- FOS (Fos proto-oncogene, AP-1 transcription factor subunit)
- GSK3B (glycogen synthase kinase 3 beta)
- HIF1A (hypoxia inducible factor 1 subunit alpha)
- JAK2 (Janus kinase 2)
- JUN (Jun proto-oncogene, AP-1 transcription factor subunit)
- MAPK1 (mitogen-activated protein kinase 1)
- MAPK3 (mitogen-activated protein kinase 3)
- PRLR (prolactin receptor)
- SP1 (Sp1 transcription factor)

Gene set: PMC4907392 F4
Study: PMC4907392
